# Leptin signaling pathway(Homo sapiens)

Organism: Homo sapiens
Source: Harmonizome dataset WikiPathways Pathways 2014
Set type: pathway

Genes (61):
MAP2K1, STAT3, SHC1, FYN, STAT1, ELK1, CFL2, PDE3B, IL1B, SOCS7, PIK3R2, JAK1, PIK3R1, CCND1, HRAS, RAC1, SOCS3, REL, RHOA, PLCG1, SP1, BAX, MAPK1, ACACA, JAK2,
SOS1, MAPK8, IKBKB, PTPN1, RAF1, GRB2, LEP, CHUK, IL1RN, RPS6, SRC, RELA, RPS6KB1, KPNA4, CISH, MAPK3, CDC42, BCL2L1, MTOR, SOCS2, ERBB2, NFKB1, KHDRBS1, SH2B1, MAP2K2,
ESR1, AKT1, LEPR, CREB1, IRS1, PTPN11, FOXO1, IKBKG, MAPK14, NCOA1, STAT5B

Link: http://www.wikipathways.org/instance/WP2034_r80016
